# Dysostoses

Organism: Homo sapiens
Source: Enrichr library DisGeNET
Set type: genes associated with a disease
Resource: https://www.disgenet.org

Genes (10):
ACTB DLL3 EVC EVC2 GLB1 HES7 KIF3A LFNG MESP2 PDE4D
